Organism: Mus musculus
Source: NetPath, Enrichment Map gene sets
Note: members projected from human orthologs

Genes (200):
Actl6a, Akap8, Akt1, Akt2, Alpl, Bag4, Bax, Bcl2l1, Bcl3, Bcl7a, Bid, Birc2, Birc3, Brinp1, Btrc, Casp2, Casp3, Casp7, Cav1, Ccnt1, Cdc34, Cdc37, Cdk9, Cflar, Commd1,
Copb2, Cops3, Cradd, Creb1, Crebbp, Cul1, Cyba, Dcaf7, Ddx3x, Diablo, Dok1, Dpf2, Egfr, Elp1, Ep300, Erbb3, Fadd, Faf1, Fancd2, Fbl, Fbxw11, Fbxw7, Fkbp5, Flna, Foxo1,
G3bp2, Gab1, Glb1, Glg1, Grb2, Gtf2i, Hdac1, Hdac2, Hdac6, Hsp90aa1, Hsp90ab1, Hspb1, Ikbke, Ikbkg, Iqgap2, Irs1, Itch, Jun, Junb, Kcnq1, Kpna3, Kpna6, Ktn1, Lrpprc, Map2k5,
Map2k6, Map3k11, Map3k2, Map3k3, Map3k5, Map3k8, Mapk1, Mapk14, Mapk3, Mapk8, Mapk9, Mapkapk2, Mark2, Mcm5, Mcm7, Mtif2, Nfkb1, Nfkbia, Nfkbie, Nfkbiz, Nkiras1, Nkiras2, Nlrp4e, Nr2c2, Nsmaf,
Nupr1, Pak1, Papola, Pdcd2, Pdk1, Peg3, Pfdn2, Pkn1, Pml, Polr1a, Polr1b, Polr1c, Polr1d, Polr1e, Polr2h, Ppp1r12a, Ppp1r13l, Ppp6c, Prc1, Prkca, Psmb5, Psmc1, Psmc2, Psmc3, Psmd1,
Psmd12, Psmd13, Psmd2, Psmd3, Psmd6, Psmd7, Ptk2, Ptpn11, Rack1, Rasa3, Rasal2, Rb1, Rel, Relb, Rffl, Rfk, Ripk3, Rnf11, Rnf25, Romo1, Rpl4, Rps11, Rps6ka5, Rxra, Sec16a,
Skp1, Smarca4, Smarcb1, Smarcc1, Smarcc2, Smarce1, Smpd3, Sos1, Sos2, Spag9, Src, Stat1, Stat5a, Tab1, Tab2, Tab3, Tank, Tax1bp1, Tbk1, Tbkbp1, Tifa, Tnf, Tnfrsf11a, Tnfrsf1b, Tnfrsf8,
Tnip2, Traf4, Traf5, Traf6, Traf7, Trap1, Trib3, Trim32, Trpc4ap, Txlna, Txn1, Txnip, Ube2d3, Ube2i, Unc5cl, Usp11, Usp2, Xiap, Ywhab, Ywhae, Ywhag, Ywhah, Ywhaz, Zbtb17, Zfand5

Pathway: TNFalpha
